CHEMBL375323
Homo sapiens, DSigDB

Evidence: Therapeutic Target Database

Inhibitor (4):
- AVPR1A (arginine vasopressin receptor 1A)
- AVPR1B (arginine vasopressin receptor 1B)
- AVPR2 (arginine vasopressin receptor 2)
- OXTR (oxytocin receptor)
